PMC8554124-DataSheet4.XLSX-6-HOXB6 HOXB6
Homo sapiens, Enrichr library Rummagene transcription factors

Study: PMC8554124
Set type: gene sets mined from supplementary tables of open-access papers
Resource: https://rummagene.com/

Genes (115):
- ACTC1 (actin alpha cardiac muscle 1)
- ALCAM (activated leukocyte cell adhesion molecule)
- ALG10 (ALG10 alpha-1,2-glucosyltransferase)
- ALG10B (ALG10 alpha-1,2-glucosyltransferase B)
- ALPK2 (alpha kinase 2)
- AMIGO2 (adhesion molecule with Ig like domain 2)
- ANXA2 (annexin A2)
- ANXA2P2 (annexin A2 pseudogene 2)
- APLP1 (amyloid beta precursor like protein 1)
- APOBEC3B (apolipoprotein B mRNA editing enzyme catalytic subunit 3B)
- APOBEC3D (apolipoprotein B mRNA editing enzyme catalytic subunit 3D)
- APOBEC3F (apolipoprotein B mRNA editing enzyme catalytic subunit 3F)
- APOBEC3G (apolipoprotein B mRNA editing enzyme catalytic subunit 3G)
- APOBEC3H (apolipoprotein B mRNA editing enzyme catalytic subunit 3H)
- ARHGAP8 (Rho GTPase activating protein 8)
- ATP10B (ATPase phospholipid transporting 10B (putative))
- BLCAP (BLCAP apoptosis inducing factor)
- BTG2 (BTG anti-proliferation factor 2)
- CASP7 (caspase 7)
- CDC14A (cell division cycle 14A)
- CEBPA (CCAAT enhancer binding protein alpha)
- CHCHD2 (coiled-coil-helix-coiled-coil-helix domain containing 2)
- CHCHD2P9 (coiled-coil-helix-coiled-coil-helix domain containing 2 pseudogene 9)
- CHRNA5 (cholinergic receptor nicotinic alpha 5 subunit)
- COL14A1 (collagen type XIV alpha 1 chain)
- COL2A1 (collagen type II alpha 1 chain)
- COL4A5 (collagen type IV alpha 5 chain)
- COL5A1 (collagen type V alpha 1 chain)
- COLEC12 (collectin subfamily member 12)
- DTX3L (deltex E3 ubiquitin ligase 3L)
- EDA2R (ectodysplasin A2 receptor)
- EFHD2 (EF-hand domain family member D2)
- EGFL7 (EGF like domain multiple 7)
- ELAPOR2 (endosome-lysosome associated apoptosis and autophagy regulator family member 2)
- EMILIN3 (elastin microfibril interfacer 3)
- EPHB4 (EPH receptor B4)
- FAIM2 (Fas apoptotic inhibitory molecule 2)
- FBXL7 (F-box and leucine rich repeat protein 7)
- FCGRT (Fc gamma receptor and transporter)
- FIBIN (fin bud initiation factor homolog)
- FKBP4 (FKBP prolyl isomerase 4)
- FN1 (fibronectin 1)
- FSIP2 (fibrous sheath interacting protein 2)
- GAS1 (growth arrest specific 1)
- GDF15 (growth differentiation factor 15)
- GPR160 (G protein-coupled receptor 160)
- GPX8 (glutathione peroxidase 8 (putative))
- H2AX (H2A.X variant histone)
- HGSNAT (heparan-alpha-glucosaminide N-acetyltransferase)
- HMGA1 (high mobility group AT-hook 1)
- HOXA3 (homeobox A3)
- HOXB4 (homeobox B4)
- HOXB8 (homeobox B8)
- IGDCC3 (immunoglobulin superfamily DCC subclass member 3)
- ILDR2 (immunoglobulin like domain containing receptor 2)
- IRAK1 (interleukin 1 receptor associated kinase 1)
- IRX2 (iroquois homeobox 2)
- ITGA5 (integrin subunit alpha 5)
- KCTD12 (potassium channel tetramerization domain containing 12)
- L1TD1 (LINE1 type transposase domain containing 1)
- LDLRAP1 (low density lipoprotein receptor adaptor protein 1)
- LGI2 (leucine rich repeat LGI family member 2)
- LIMA1 (LIM domain and actin binding 1)
- LRRC2 (leucine rich repeat containing 2)
- LUZP2 (leucine zipper protein 2)
- MAN2B1 (mannosidase alpha class 2B member 1)
- MCM2 (minichromosome maintenance complex component 2)
- MGAT4A (alpha-1,3-mannosyl-glycoprotein 4-beta-N-acetylglucosaminyltransferase A)
- MPPED1 (metallophosphoesterase domain containing 1)
- MT1X (metallothionein 1X)
- MT2A (metallothionein 2A)
- MTHFD2 (methylenetetrahydrofolate dehydrogenase (NADP+ dependent) 2, methenyltetrahydrofolate cyclohydrolase)
- MYCN (MYCN proto-oncogene, bHLH transcription factor)
- NACC2 (NACC family member 2)
- NDUFA1 (NADH:ubiquinone oxidoreductase subunit A1)
- NIPAL2 (NIPA like domain containing 2)
- NKAIN1 (sodium/potassium transporting ATPase interacting 1)
- NOL6 (nucleolar protein 6)
- OAF (out at first homolog)
- OLFML2B (olfactomedin like 2B)
- PCDHA3 (protocadherin alpha 3)
- PDE4D (phosphodiesterase 4D)
- PDGFRA (platelet derived growth factor receptor alpha)
- PER1 (period circadian regulator 1)
- PGM5 (phosphoglucomutase 5)
- PKIA (cAMP-dependent protein kinase inhibitor alpha)
- PLCB1 (phospholipase C beta 1)
- PLD6 (phospholipase D family member 6)
- POLE (DNA polymerase epsilon, catalytic subunit)
- POU2F2 (POU class 2 homeobox 2)
- PPP1R13L (protein phosphatase 1 regulatory subunit 13 like)
- PROX1 (prospero homeobox 1)
- PTCHD4 (patched domain containing 4)
- PTP4A1 (protein tyrosine phosphatase 4A1)
- RCN3 (reticulocalbin 3)
- RND2 (Rho family GTPase 2)
- RPL39 (ribosomal protein L39)
- SALL4 (spalt like transcription factor 4)
- SEMA7A (semaphorin 7A (JohnMiltonHagen blood group))
- SESN1 (sestrin 1)
- SIX1 (SIX homeobox 1)
- SLC7A11 (solute carrier family 7 member 11)
- SMOC2 (SPARC related modular calcium binding 2)
- SOCS2 (suppressor of cytokine signaling 2)
- STEAP3 (STEAP3 metalloreductase)
- STK17B (serine/threonine kinase 17b)
- THY1 (Thy-1 cell surface antigen)
- TRPC5 (transient receptor potential cation channel subfamily C member 5)
- TSTD1 (thiosulfate sulfurtransferase like domain containing 1)
- TTC9C (tetratricopeptide repeat domain 9C)
- TUB (TUB bipartite transcription factor)
- USP49 (ubiquitin specific peptidase 49)
- WWTR1 (WW domain containing transcription regulator 1)
- XKR4 (XK related 4)
- ZMAT3 (zinc finger matrin-type 3)
